Organism: Homo sapiens
Source: GeneSigDB
Tissue: Lymphoma
Study organism: Human
Platform: affy_HG-U95Av2
Source paper: PMID 11920564, Table5a1

Genes (31):
- ASCL1 (achaete-scute family bHLH transcription factor 1)
- BASP1 (brain abundant membrane attached signal protein 1)
- BLK (BLK proto-oncogene, Src family tyrosine kinase)
- CBLB (Cbl proto-oncogene B)
- CCR7 (C-C motif chemokine receptor 7)
- CD99 (CD99 molecule (Xg blood group))
- CREB5 (cAMP responsive element binding protein 5)
- CRYBG1 (crystallin beta-gamma domain containing 1)
- CTBP2 (C-terminal binding protein 2)
- CTDSP2 (CTD small phosphatase 2)
- CXCR4 (C-X-C motif chemokine receptor 4)
- CYP1B1 (cytochrome P450 family 1 subfamily B member 1)
- EGR3 (early growth response 3)
- FYN (FYN proto-oncogene, Src family tyrosine kinase)
- GEM (GTP binding protein overexpressed in skeletal muscle)
- HCK (HCK proto-oncogene, Src family tyrosine kinase)
- IL12RB2 (interleukin 12 receptor subunit beta 2)
- IL23A (interleukin 23 subunit alpha)
- INPP5F (inositol polyphosphate-5-phosphatase F)
- ITGB1 (integrin subunit beta 1)
- KIAA0319 (KIAA0319)
- MED13L (mediator complex subunit 13L)
- NRCAM (neuronal cell adhesion molecule)
- RAB27A (RAB27A, member RAS oncogene family)
- RGS2 (regulator of G protein signaling 2)
- SLC23A2 (solute carrier family 23 member 2)
- TCF3 (transcription factor 3)
- TCF7 (transcription factor 7)
- TP63 (tumor protein p63)
- UST (uronyl 2-sulfotransferase)
- XCL2 (X-C motif chemokine ligand 2)

Signature: Lymphoma_Islam02_34genes
Table 5a. Summary of the differentially expressed genes in XLA1: Increase n=34  total number of genes showing average fold changes within a range of 1.9-40
